Organism: Homo sapiens
Source: Harmonizome dataset GO Biological Process Annotations 2015
Set type: biological process

Genes (66):
- FGB (fibrinogen beta chain)
- CXCL8 (C-X-C motif chemokine ligand 8)
- SOX9 (SRY-box transcription factor 9)
- LCN2 (lipocalin 2)
- TAF9 (TATA-box binding protein associated factor 9)
- NFKB1 (nuclear factor kappa B subunit 1)
- PRKCI (protein kinase C iota)
- MYLK3 (myosin light chain kinase 3)
- ANKRD1 (ankyrin repeat domain 1)
- IL17A (interleukin 17A)
- IL1R1 (interleukin 1 receptor type 1)
- CAMP (cathelicidin antimicrobial peptide)
- ICAM1 (intercellular adhesion molecule 1)
- ANXA1 (annexin A1)
- ETS1 (ETS proto-oncogene 1, transcription factor)
- CCL5 (C-C motif chemokine ligand 5)
- ACOD1 (aconitate decarboxylase 1)
- IRAK1 (interleukin 1 receptor associated kinase 1)
- RIPK2 (receptor interacting serine/threonine kinase 2)
- SRC (SRC proto-oncogene, non-receptor tyrosine kinase)
- MAPK9 (mitogen-activated protein kinase 9)
- CYBA (cytochrome b-245 alpha chain)
- CCL2 (C-C motif chemokine ligand 2)
- HYAL3 (hyaluronidase 3)
- NKX3-1 (NK3 homeobox 1)
- IL6 (interleukin 6)
- HNMT (histamine N-methyltransferase)
- IL1RN (interleukin 1 receptor antagonist)
- TNFRSF11A (TNF receptor superfamily member 11a)
- CITED1 (Cbp/p300 interacting transactivator with ED-rich tail 1)
- CD38 (CD38 molecule)
- EPO (erythropoietin)
- SFRP1 (secreted frizzled related protein 1)
- MYD88 (MYD88 innate immune signal transduction adaptor)
- TRAF6 (TNF receptor associated factor 6)
- IRAK3 (interleukin 1 receptor associated kinase 3)
- ADAMTS7 (ADAM metallopeptidase with thrombospondin type 1 motif 7)
- APOE (apolipoprotein E)
- PRKCA (protein kinase C alpha)
- SELE (selectin E)
- HIF1A (hypoxia inducible factor 1 subunit alpha)
- HYAL2 (hyaluronidase 2)
- CYP11A1 (cytochrome P450 family 11 subfamily A member 1)
- DAB2IP (DAB2 interacting protein)
- MTHFR (methylenetetrahydrofolate reductase)
- RBMX (RNA binding motif protein X-linked)
- HAS2 (hyaluronan synthase 2)
- SPHK1 (sphingosine kinase 1)
- PYCARD (PYD and CARD domain containing)
- HYAL1 (hyaluronidase 1)
- ADAMTS12 (ADAM metallopeptidase with thrombospondin type 1 motif 12)
- SNCA (synuclein alpha)
- IGBP1 (immunoglobulin binding protein 1)
- RELA (RELA proto-oncogene, NF-kB subunit)
- SLC30A8 (solute carrier family 30 member 8)
- CCL3 (C-C motif chemokine ligand 3)
- KLF2 (KLF transcription factor 2)
- EDN1 (endothelin 1)
- PTGIS (prostaglandin I2 synthase)
- YTHDC2 (YTH N6-methyladenosine RNA binding protein C2)
- IRAK2 (interleukin 1 receptor associated kinase 2)
- CACTIN (cactin, spliceosome C complex subunit)
- TLE5 (TLE family member 5, transcriptional modulator)
- CHI3L1 (chitinase 3 like 1)
- HDAC4 (histone deacetylase 4)
- TRIM63 (tripartite motif containing 63)

Gene list: response to interleukin-1
Any process that results in a change in state or activity of a cell or an organism (in terms of movement, secretion, enzyme production, gene expression, etc.) as a result of an interleukin-1 stimulus. (Gene Ontology, GO_0070555)
Link: http://amigo.geneontology.org/amigo/term/GO:0070555
